PMC8068315-NIHMS1689264-supplement-3.xlsx-1 LowSel Down-Gene
Homo sapiens, Enrichr library Rummagene signatures

Study: PMC8068315
Set type: gene sets mined from supplementary tables of open-access papers
Resource: https://rummagene.com/

Labelled down (49):
- AKT3 (AKT serine/threonine kinase 3)
- BRAF (B-Raf proto-oncogene, serine/threonine kinase)
- BUB1B (BUB1 mitotic checkpoint serine/threonine kinase B)
- CAMK1G (calcium/calmodulin dependent protein kinase IG)
- CDK17 (cyclin dependent kinase 17)
- CSNK1G3 (casein kinase 1 gamma 3)
- DSTYK (dual serine/threonine and tyrosine protein kinase)
- DUSP19 (dual specificity phosphatase 19)
- DUSP3 (dual specificity phosphatase 3)
- ERBB3 (erb-b2 receptor tyrosine kinase 3)
- ERBB4 (erb-b2 receptor tyrosine kinase 4)
- ERN2 (endoplasmic reticulum to nucleus signaling 2)
- FLT4 (fms related receptor tyrosine kinase 4)
- FRK (fyn related Src family tyrosine kinase)
- HIPK1 (homeodomain interacting protein kinase 1)
- ITK (IL2 inducible T cell kinase)
- KDR (kinase insert domain receptor)
- LATS2 (large tumor suppressor kinase 2)
- LPIN1 (lipin 1)
- LTK (leukocyte receptor tyrosine kinase)
- MAP2K7 (mitogen-activated protein kinase kinase 7)
- MAP3K13 (mitogen-activated protein kinase kinase kinase 13)
- MYO3B (myosin IIIB)
- NEK8 (NIMA related kinase 8)
- NRBP2 (nuclear receptor binding protein 2)
- PASK (PAS domain containing serine/threonine kinase)
- PIP4K2B (phosphatidylinositol-5-phosphate 4-kinase type 2 beta)
- PIP5K1C (phosphatidylinositol-4-phosphate 5-kinase type 1 gamma)
- PLPPR2 (phospholipid phosphatase related 2)
- PPP1R15A (protein phosphatase 1 regulatory subunit 15A)
- PPP1R36 (protein phosphatase 1 regulatory subunit 36)
- PPP2R1A (protein phosphatase 2 scaffold subunit Aalpha)
- PRKAA1 (protein kinase AMP-activated catalytic subunit alpha 1)
- PRKACA (protein kinase cAMP-activated catalytic subunit alpha)
- PTPN20 (protein tyrosine phosphatase non-receptor type 20)
- PTPN22 (protein tyrosine phosphatase non-receptor type 22)
- PTPN23 (protein tyrosine phosphatase non-receptor type 23)
- PTPRH (protein tyrosine phosphatase receptor type H)
- RAF1 (Raf-1 proto-oncogene, serine/threonine kinase)
- RIOK1 (RIO kinase 1)
- RPS6KA4 (ribosomal protein S6 kinase A4)
- RYK (receptor like tyrosine kinase)
- SCYL3 (SCY1 like pseudokinase 3)
- SSU72 (SSU72 homolog, RNA polymerase II CTD phosphatase)
- STK10 (serine/threonine kinase 10)
- STK35 (serine/threonine kinase 35)
- TRRAP (transformation/transcription domain associated protein)
- TTK (TTK protein kinase)
- ULK3 (unc-51 like kinase 3)
